MYT1 (myelin transcription factor 1)
Homo sapiens, ChEA3, ARCHS4 co-expression library

Content: the 300 genes whose expression follows the factor's most closely across public RNA-seq samples

Co-expressed genes (300):
NCAM1, CELF3, KIF5C, MAP6, ATCAY, ELAVL3, GPC2, APC2, CRMP1, DPYSL4, TUBA1A, TUBB2B, INA, CNIH2, STMN4, PHF21B, SEPTIN3, SYT11, STMN2, TUBB3, NHLH1, PCBP4, DPYSL5, GDAP1L1, NKAIN4,
BRSK2, MAP1B, MDGA1, GDI1, EBF3, SBK1, ELAVL4, TNR, TAGLN3, TTC3, NOVA1, MAPT, CNTN2, SCRT1, DNER, GNG3, SCD5, SCRT2, FXYD6, SLC22A17, UNCX, CELF5, DPYSL3, CELSR3, NFASC,
LINGO1, XKR7, MAP2, KIF3C, NMNAT2, MARCKSL1, MSANTD3-TMEFF1, CLIP3, ASIC1, UCHL1, SHISA7, INSM1, MAGED4B, KIAA0408, STMN3, XKR4, NSG2, RUFY3, NKAIN1, GAP43, TCAF1, KCNQ2, RBFOX2, TTC9B, NRXN2,
SEZ6L2, DCC, KIF1B, CNTFR, NREP, ENO2, SV2A, NDRG4, ATAT1, DISP3, CLASP2, GPM6A, MATCAP1, SOX11, SRRM3, FAM131B, RTN1, MEX3A, KLHL35, MLLT11, APLP1, MTCL3, CDK5R1, SEZ6L, CACNG7,
AGAP1, CA10, GNAO1, DDAH2, KIF21B, EPN2, REEP2, SSBP3, CTNND2, APBB1, DRAXIN, PRRT2, SCAMP5, HCN3, NLGN2, CTNNA2, APBA2, DTX3, ANKRD13B, GPR173, LRRC55, LHX2, IGLON5, RIMS3, FAM171A2,
CHRNB2, CARMIL3, NAV1, ST8SIA2, IGSF21, KIF1A, PRR36, POU3F3, EPB41L1, FBLL1, ELAVL2, ZIC1, RUNDC3A, L1CAM, CAMK2N2, ZNF462, MTCL2, BASP1, NDN, OLIG1, JPH4, DUSP8, JPT1, DCLK2, CASTOR3P,
NLGN3, MAB21L2, CACNG4, TUBB2A, KALRN, ISLR2, KIDINS220, GRIK5, TMEM178B, PAK3, SCG3, ATP9A, FNDC5, BEX1, FAM219A, CHRNA4, MAPK8IP1, ADGRL3, SRRM4, CADM4, PSD2, AUTS2, ZFHX2, NYAP1, B3GAT1,
HIP1R, STXBP1, ARHGAP33, RAB3A, BCAN, GTF2IP1, CCDC184, PODXL2, TMEM59L, PBX3, CELF4, RHBDL3, ZFHX4, TMEM121B, TMEM35A, ATP6V1G2, NACAD, NSG1, FAXC, GNAS, SCN3A, TAFA5, NHLH2, BSN, ATP6V0E2,
PPFIA2, RCOR2, ZSCAN18, RAB6B, ARHGEF9, ARK2C, HECW1, DLL3, IGFBPL1, PCDHGC3, ANO8, ONECUT2, EVI5L, SHC2, MEGF11, TLCD3B, BRSK1, KHDRBS3, MCF2L, SLC8A2, LSAMP, RGMB, SNAP91, NOVA2, CHST8,
PTPRN2, SLITRK1, TTBK1, ACTL6B, GNG4, TRIM67, CEP170, CADM3, HTRA1, SPOCK1, RPS6KL1, TERF2IP, SRCIN1, FEZ1, ADGRL1, APOD, ARVCF, ZNF618, PTPRD, GABRB3, MAPK8IP2, NRCAM, ZNF608, TMEM169, LY6H,
MVB12B, LHFPL3, STOX2, PLPPR1, PLPPR3, MAB21L3, NEFM, GPRIN1, RAB3C, MAPK10, CACNB3, KLC1, LGI2, EFS, SVOP, B4GALNT4, ANK2, TMEM200C, ARNT2, SCN3B, FNBP1L, B3GAT2, ABAT, SYT5, BAALC,
SLIT1, GNG2, TMEM179, PALM, PIANP, PAK5, SLC4A8, DOC2B, GRIK3, VPS37D, CCNI, HECTD4, RND2, ST18, PIK3R3, PNMA8A, CRACD, PKIA, CHD7, ROBO2, ADD2, TRIM2, RALGPS1, MANEAL, MAGED4
